Phenotype: anastomosis between common carotid and vertebral artery
Species: Mus musculus
Database: Mouse Genome Informatics, Mammalian Phenotype annotations of single-gene genotypes
Description: abnormal communication between the common carotid and the vertebral artery by means of collateral channels, often occurring when the common carotid or the vertebral artery are obstructed
Identifier: MP:0013860
Parent terms: is a abnormal vertebral artery morphology; is a abnormal common carotid artery morphology

Genes whose perturbation gives this phenotype (1):
- Chtop (chromatin target of PRMT1): Chtop<tm1a(EUCOMM)Wtsi>/Chtop<tm1a(EUCOMM)Wtsi>
